Gene list: Positive Regulation of Smooth Muscle Cell Migration (GO:0014911)
Species: Homo sapiens
Database: Enrichr library GO Biological Process 2026
Set type: genes annotated to a Gene Ontology biological process
Resource: http://www.geneontology.org/

Genes (18):
S100A11 NRP1 IGF1 VTN NR4A3 PDGFB FGF9 MDK DOCK7 PDGFRB IGFBP5 XBP1 CCN4 ADAMTS1 CCL5 DOCK4 AIF1 DOCK5
